# positive regulation of high-density lipoprotein particle assembly (GO:0090108)

Organism: Mus musculus
Source: miEAA, GO Annotations indirect mature

microRNAs (11):
- mmu-miR-340-5p
- mmu-miR-26a-5p
- mmu-miR-33-3p
- mmu-miR-144-3p
- mmu-miR-758-3p
- mmu-miR-425-5p
- mmu-miR-301b-3p
- mmu-miR-17-5p
- mmu-miR-33-5p
- mmu-miR-223-3p
- mmu-miR-9-5p
